Transcription factor: HNF4A (hepatocyte nuclear factor 4 alpha)
Species: Homo sapiens
Database: ChEA3 tissue library, prostate
Content: genes co-expressed with the factor in samples of this tissue

Co-expressed genes (300):
RD3 USH2A NOS1AP CABP1 MGAT4EP LRRN2 EIF3EP2 CDK4P1 CFHR1 CCDC150 EFHB C1orf146 FMO3 LECT2 VWA3B RP11-333E13.4 RPS2P45 GCKR CLEC4M IL10 CYP8B1 REDIC1 RP11-382D8.3 TPM4P1 COL6A6
FAM78B ARL5C IHO1 CATSPERE DPP10 CLLU1 BEST3 SLC36A3 AXDND1 FCF1P7 TRIM67 RIMKLBP2 TRPM1 HNRNPA1P59 RP11-456P18.2 RP11-820K3.3 LDHBP1 FBXO36 INGX TPRX1 VSTM1 NIFKP4 KCNK2 TRIM71 SIGLEC8
RFTN2 AC004980.9 ZC3H11B AP000705.8 MPP4 RPL23AP23 PABPC1P11 AC083899.1 ABCG5 RP11-402K9.1 CNGB1 OR7D2 FBXW10 STMND1 RP11-488L18.3 CYCSP4 RP11-382D8.5 RPL21P23 MPZ ACKR2 HSD17B7P1 AGBL2 CIBAR1P2 DCX DRC7
TSNAX-DISC1 RP11-536L3.4 AL645728.1 NME7 LAMTOR5P1 RPSAP16 CYP4A11 CACNA1E CALCRL AL132640.1 CDHR4 IL12B MTND5P28 FAM74A4 NLRP3 ASGR1 GPR45 ZPBP2 DUTP6 GRM2 NYAP2 HNRNPA1P40 SERPINC1 NPHP1 CFAP221
CSMD3 SPATA46 RP11-175B9.2 CNIH3 C4BPA FCGR2C IGHVII-23-1 RP11-345I18.4 OTOA DNM3 CFAP97D1 CCR4 CLNK GRM6 USP29 PNPLA5 PCDHB1 MAP10 RP11-430C7.2 TCF23 VSX1 GABRR1 UPB1 NEK10 C1orf105
DRC12 AC004824.1 AC004824.2 INSL4 CLEC4E RP11-646I6.3 GJC2 KLF17 FLACC1 MYO15A RP11-46A10.8 CCDC148 SLAMF1 FFAR4 FGD5P1 RP4-631H13.4 AC110926.4 AADACL3 NOS2P3 RP11-296O14.2 EFCAB3 FFAR2 CDH9 GS1-304P7.2 ECEL1
AC019181.3 BEST2 RP11-484L7.1 CNTNAP5 TVP23A DCDC1 ZNF620 GPR37L1 FCRLA HDAC1P2 FTLP6 FTH1P25 PRLHR RNF222 RP4-597J3.1 RP11-401N16.2 WDR64 FLG2 CIMIP2C SNX25P1 TMEM169 OR7E91P LY75 OR3D1P RP11-77H9.1
DMRTC2 TM4SF20 RP11-488L18.6 RP11-290L7.5 FANCD2OS KLHDC8A MTND5P25 SYN3 CHCHD4P5 RP11-21M7.2 FAM124B TGIF2P1 ADAMTS16 OR14A16 CCDC181 SSX5 FASLG RP11-378J18.6 SLC13A5 KMO DNAH2 EPPIN SLC7A14 ZNF284 HECW2
RP11-439E19.6 SETP10 STRC SCRG1 PDZD7 PPP5D1P HMGN2P19 RP11-153I24.5 RP1-102G20.4 DNAJC19P5 RP11-29H23.7 CD84 HMGB1P31 CNDP1 AC097359.2 RP11-29H23.6 PRR13P1 MOBP RENBP CCDC158 RP1-206D15.5 MED28P3 KCNJ9 RP11-466F5.6 OR2L2
OR13G1 C2orf81 SLC28A2 NDUFAF4P4 ADAM5 NDUFAF4P3 FOXL2NB RP11-384B12.3 FABP7P1 RP11-291L19.1 RP11-211A18.1 ESPNL ASB4 CYP27C1 AL360294.1 DRC8 SCN2B TMC2 RSPH10B2 EEF1A1P32 GPR55 ANKRD53 RP11-724O16.1 ADH4 SLC11A1
DNAH3 CXCR2P1 PROX1 KBTBD12 QTMAN RPSAP18 SNTG2 RP11-585F1.6 TBC1D29P HOXD1 HSD11B1L RP11-507M3.1 MTND5P27 RP11-195C7.3 OR2L13 AC074019.2 VDAC1P4 ZNF835 HHLA2 CYP20A1 TEX35 XXCOS-LUCA11.5 OR1AB1P TMEM17 MRPS18AP1
AC009967.3 IGSF1 PLA2G10 BANF1P4 PDC ADGRF3 RP11-266L9.1 TPM3P7 ABHD12B COX6B2 CTA-253N17.1 PROC SLC9C2 AL353662.1 ARPC3P2 RP11-426K3.1 KRT8P15 PRDM7 IL12RB1 PDCL3P6 IGDCC3 CCNYL2 RP11-1016B18.1 ASB18 USP26
